# GTF2I (general transcription factor IIi)

Organism: Homo sapiens
Source: ChEA3 tissue library, hematopoietic
Content: genes co-expressed with the factor in samples of this tissue

Co-expressed genes (300):
HNRNPA3, DDX17, ANP32A, HNRNPA2B1, CANX, HNRNPUL2, YWHAG, SRSF1, YBX1, SRRM2, TAF15, RPL6, HNRNPUL1, MAT2A, SERBP1, HNRNPK, ATP2A2, SAFB, NUCLEOLIN, HNRNPUL2-BSCL2, HNRNPAB, ARHGAP35, HNRNPD, MTA1, CSDE1,
PRRC2A, RPL22, ACIN1, HNRNPM, POLR2A, UBTF, ESYT2, NOP9, ACTR2, SPN, IPO7, ZNF664, NUMA1, FUS, ZBTB12, EEF2, KDM5C, KHDRBS1, DYNLL2, ILF3, CNOT3, LMNB1, EIF4G1, PTBP1, SMC4,
KMT2D, GANAB, EIF4G2, ZNF768, PRR12, HNRNPU, RP11-797H7.1, EIF4H, NUCKS1, MTA2, NEURL4, SNRNP70, POM121, U2AF2, NSD1, TPT1, ARHGEF2, HUWE1, PPP6R1, DYNC1H1, FBXL19, KHSRP, SENP3, MAZ, BLTP2,
PRKDC, PPP3R1, CAPRIN1, SRCAP, HNRNPL, ATP1A1, DEK, NCKAP1L, CNOT1, FKBP4, MYB, TRA2B, PBX2, HSP90B1, CICP14, TOMM20, LARP1, RP4-816N1.8, ATXN2L, LMNB2, ARF3, EIF4A1, WDR82, EIF3A, RPL26,
LDB1, CHD3, TFDP1, PAK2, PTPN11, SEC61A1, PDIA3, HMGN1, STT3B, ACTN4, FAM120A, CHD4, SYNGAP1, PRPF8, TPM4, INPPL1, NACC1, SCAF4, PRPF19, TBC1D14, WASH5P, GNB1, TNRC18, PABPC1, HNRNPA1,
FAM168B, RPS24, SMARCA4, PIEZO1, SBF1, CHTF8, MTOR, HNRNPH3, MACF1, KLHL11, GRAMD4, RAI1, ATRN, LSM14B, HDGF, SFPQ, BAHCC1, SLC7A1, PHRF1, WDR5, AP2B1, CHST11, PHF2, NUFIP2, TRIM28,
RACGAP1, HCFC1, SRSF5, AKT1, CCAR2, GSK3B, RP11-958N24.1, GNAS, CTC-281F24.5, MAML1, PPIA, MYH9, ODC1, PNN, INTS1, EWSR1, MLEC, RNF144A, MKI67, DNM2, PDE7A, GLYR1, ATP13A1, SCRIB, TLN1,
DOCK2, SMIM17, ZMIZ1, NOMO1, PRKAR1A, RCC2, ZC3H7B, SMARCC1, NONO, SREBF2, XPOT, CALM3, GOLGA8N, RPS4X, ABHD2, MTRNR2L1, ERF, H3-3A, PKD1P1, SP1, LENG8, CREBZF, USP19, CLPTM1, ANAPC2,
CAPN15, C21orf140, PLXND1, NELFB, FBL, RPL4, ANKRD63, KIF5B, ICE1, CLSTN1, MTPN, TMPPE, TRIO, AP3D1, MLLT1, KDM1A, CDH24, SF1, LRP5, PRRC2B, TRIP12, TOP2A, AFF1, RAD23B, NUP210,
TMEM259, RUNX1, LPCAT1, MACROH2A1, TCF20, CLUH, AK2, TELO2, PANK3, DDX39B, DAZAP1, SMARCB1, HMMR, TM9SF3, DCAF15, RPS17, POM121C, RAVER1, SMC1A, GTF3C1, G3BP1, MSI2, SCAF1, MYO18A, EIF4B,
NOTCH1, THRA, CSNK1G2, ATN1, PSMD3, SF3A1, SYMPK, HDLBP, MSN, ARCN1, RP11-1212A22.1, CDKN1B, TAS2R5, REPIN1, CBFA2T3, GTF2A1, TET3, ANP32B, UBR4, DENND11, HMGA1P8, UBA1, HASPIN, MARK2, TMEM123,
NOP53, YWHAQ, NACA, CHPF2, APP, G3BP2, FBRSL1, CREB3L2, LARS1, TRAF7, TAOK2, LMO2, AP1B1, AMER1, TBC1D9B, EIF4A2, ATP2A3, H4C5, BRD2, RPL23AP42, HNRNPC, MLLT6, BAG6, MTRNR2L8, KCNAB2
